GO term: microtubule nucleator activity
Species: Mus musculus
Database: Gene Ontology annotations
Description: The action of a molecule that provides a shape mimicking the end of a microtubule to seed the formation of a new microtubule via self-assembly.
Identifier: GO:0140490
Synonyms: microtubule nucleation template activity
Parent terms: is a molecular template activity
Aspect: molecular function
Evidence codes: IBA biological aspect of ancestor

Genes annotated directly (2):
- Tubg1 (tubulin, gamma 1): enables, IBA
- Tubg2 (tubulin, gamma 2): enables, IBA
